Organism: Homo sapiens
Source: Gene Ontology annotations
Aspect: biological process
Evidence codes: IDA direct assay

Genes annotated directly (1):
- CDC20B (cell division cycle 20B): involved in, IDA PMID:30405130

Further genes annotated to more specific terms (5):
- CEP152 (centrosomal protein 152)
- CCDC78 (coiled-coil domain containing 78)
- DEUP1 (deuterosome assembly protein 1)
- PLK4 (polo like kinase 4)
- CEP63 (centrosomal protein 63)

GO term: de novo centriole assembly
Centriole assembly in which a centriole arises de novo, rather than by replication from an existing centriole. This process may occur via different mechanisms. Examples include the deuterosome pathway in multicilated epithelial animal cells and formation of centrioles during parthenogenesis in some insects.
Identifier: GO:0097742
Parent terms: is a centriole assembly
Child terms with annotated genes: de novo centriole assembly involved in multi-ciliated epithelial cell differentiation (5)
